Compound: Butyl 4-hydroxybenzoate
Species: Homo sapiens
Database: DSigDB
Evidence: ChEMBL activity

Targets (2):
- CYP1A2 (cytochrome P450 family 1 subfamily A member 2): AC50 79.43 nM
- CYP2C19 (cytochrome P450 family 2 subfamily C member 19): Potency 6309.6 nM; AC50 6309.57 nM
